# unsaturated monocarboxylic acid metabolic process (GO:0032789)

Organism: Homo sapiens
Source: miEAA, GO Annotations indirect mature

microRNAs (2):
- hsa-miR-7-5p
- hsa-miR-335-5p
